Organism: Homo sapiens
Source: Probes & Drugs

Targets (30):
- NPSR1 (neuropeptide S receptor 1): biochemical pActivity 4.6
- MEN1 (menin 1): biochemical pActivity 4.5
- CASP7 (caspase 7): biochemical pActivity 4.8
- L3MBTL1 (L3MBTL histone methyl-lysine binding protein 1): biochemical pActivity 4.4
- GLA (galactosidase alpha): biochemical pActivity 4.8
- KDM4E (lysine demethylase 4E): biochemical pActivity 4.5
- THRB (thyroid hormone receptor beta): biochemical pActivity 4.5
- TSHR (thyroid stimulating hormone receptor): biochemical pActivity 5.9
- MAPT (microtubule associated protein tau): biochemical pActivity 4.9
- ALOX12 (arachidonate 12-lipoxygenase, 12S type): biochemical pActivity 4.9
- ALDH1A1 (aldehyde dehydrogenase 1 family member A1): biochemical pActivity 4.85
- FBXO3 (F-box protein 3): biochemical pActivity 5.45
- RUNX1 (RUNX family transcription factor 1): biochemical pActivity 5.38
- BLM (BLM RecQ like helicase): biochemical pActivity 4.5
- HPGD (15-hydroxyprostaglandin dehydrogenase): biochemical pActivity 4.5
- POLB (DNA polymerase beta): biochemical pActivity 4.5
- GAA (alpha glucosidase): biochemical pActivity 4.47
- MMP13 (matrix metallopeptidase 13): biochemical pActivity 5.77
- RECQL (RecQ like helicase): biochemical pActivity 5.2
- HTT (huntingtin): biochemical pActivity 4.45
- CASP1 (caspase 1): biochemical pActivity 4.7
- HSD17B10 (hydroxysteroid 17-beta dehydrogenase 10): biochemical pActivity 5.05
- KMT2A (lysine methyltransferase 2A): biochemical pActivity 4.5
- RORC (RAR related orphan receptor C): biochemical pActivity 4.75
- FFP: biochemical pActivity 4.5
- CBFB (core-binding factor subunit beta): biochemical pActivity 5.38
- NCOA1 (nuclear receptor coactivator 1): biochemical pActivity 5.05
- TGR: biochemical pActivity 4.65
- PPARG (peroxisome proliferator activated receptor gamma): biochemical pActivity 5.05
- ALOX15 (arachidonate 15-lipoxygenase): biochemical pActivity 5.4

Compound: PD181607
